abnormal circulating carnitine level
Mus musculus (genes given as human orthologs), Harmonizome dataset MPO Gene-Phenotype Associations

aberrant concentration in the blood of carnitine, a quaternary ammonium amino acid derivative involved in transport of fatty acids across the mitochondrial membrane (Mammalian Phenotype Ontology, MP_0003977)

Link: http://www.informatics.jax.org/searches/Phat.cgi?id=MP:0003977
Set type: phenotype
Association: gene-phenotype associations from phenotyping studies of knockout mice
Measurement: association by various assays depending on phenotype

Genes (9):
- ACADVL (acyl-CoA dehydrogenase very long chain)
- HADHA (hydroxyacyl-CoA dehydrogenase trifunctional multienzyme complex subunit alpha)
- NDUFS4 (NADH:ubiquinone oxidoreductase subunit S4)
- MMUT (methylmalonyl-CoA mutase)
- ACADS (acyl-CoA dehydrogenase short chain)
- ACADM (acyl-CoA dehydrogenase medium chain)
- CLTRN (collectrin, amino acid transport regulator)
- ACADL (acyl-CoA dehydrogenase long chain)
- SLC22A5 (solute carrier family 22 member 5)
